Congenital Sensorineural Hearing Loss
Homo sapiens, Harmonizome dataset DisGeNET Gene-Disease Associations

Link: https://www.disgenet.org/browser/0/1/0/C1865866
Set type: disease
Association: gene-disease associations curated from genetic association studies
Measurement: genetic association by data aggregation from genome-wide association and other genetic association studies

Genes (67):
GATA2 MBL2 AFG2A CLPP KCNJ10 IGF1 GNRH1 KARS1 GJB2 RHO SPRY4 TAC3 DUSP6 ANOS1 CHD7 PRPH2 FGF17 KIT MIF MYO7A MRPS7 KISS1R MAP3K7 TACR3 KYNU
PROKR2 HS6ST1 FGF8 GPSM2 PDZD7 RDH5 ROR1 USH1G HMX2 MYO15A FGFR1 GJB6 RLBP1 WFS1 LRTOMT ESRP1 PROK2 USH2A PTGDS FGF3 SNAI2 POU4F3 CD38 GNRHR HMX3
KISS1 PTPRQ NSMF USH1C PAX3 SLC26A4 GJB3 ADGRV1 MITF FOXI1 WDR11 PNPT1 KCNE1 PCDH15 RAC1 KCNQ1 ILDR1
